microRNA set: regulation of microglial cell activation (GO:1903978)
Species: Rattus norvegicus
Database: miEAA, GO Annotations indirect mature

microRNAs (3):
rno-miR-1-3p, rno-miR-133b-5p, rno-miR-17-5p
